Organism: Homo sapiens
Source: Enrichr library BioPlex 2017
Set type: proteins that physically interact with the named protein or belong to its complex
Resource: http://bioplex.hms.harvard.edu/

Genes (16):
TUBA4A, PPP2R5E, FUS, TUBA1A, ACTB, PAG1, TUBB8, ERICH5, EEF1A1, SRC, ATP7A, POTEF, POLE4, RAP1BL, TUBB3, PPP2R5D

Gene list: RPS27
